Set: dendritic cell chemotaxis
Species: Homo sapiens
Database: Harmonizome dataset GO Biological Process Annotations 2023
Description: The movement of a dendritic cell in response to an external stimulus. (Gene Ontology, GO_0002407)
Link: http://amigo.geneontology.org/amigo/term/GO_0002407
Set type: biological process
Association: gene-biological process associations from curated gene annotations
Measurement: association by literature curation

Genes (16):
CXCR4, CLU, CCR1, CCR6, HMGB1, CCL21, CCR2, PIK3CG, CCR5, TRPM4, CCL5, CXCR1, CCR7, CXCR2, CCL19, GPR183
